HOB
Caenorhabditis elegans, Alliance of Genome Resources curated wild-type expression

Neuron class of one male-specific sensory neuron associated with hook sensillum, receptor anterior to cloaca in male.

Identifier: WBbt:0004761
Parent terms: is a HO neuron

Genes expressed here (30):
- atp-2 (ATP synthase subunit beta, mitochondrial): (Nematoda Life Stage, in situ reporter) PMID:15563610
- ccpp-1 (Cytosolic carboxypeptidase 1): (Nematoda Life Stage, in situ reporter) PMID:21982591
- cho-1 (High-affinity choline transporter 1): (Nematoda Life Stage, in situ reporter) PMID:26705699
- cil-7 (CILiary localization): (Nematoda Life Stage, in situ reporter) PMID:26041936
- cwp-5 (Coexpressed With Polycystins): (Nematoda Life Stage, in situ reporter) PMID:20223935
- cysl-1 (Cysteine synthase 1): (Nematoda Life Stage, in situ reporter) PMID:22405203
- daf-19 (RFX-like transcription factor daf-19): (Nematoda Life Stage, in situ reporter) PMID:20923979
- egl-46 (Transcription factor egl-46): (Nematoda Life Stage, in situ reporter) PMID:12954713
- enpp-1 (Ectonucleotide pyrophosphatase/phosphodiesterase C27A7.1;NUC domain-containing protein): (Nematoda Life Stage, in situ reporter) PMID:35334227
- flp-5 (GAKFIRF-amide): (Nematoda Life Stage, in situ reporter) PMID:15236235
- klp-6 (Kinesin-like protein): (Nematoda Life Stage, in situ reporter) PMID:15753033
- lov-1 (Location of vulva defective 1): (Nematoda Life Stage, in situ reporter) PMID:15563610; (Nematoda Life Stage, in situ reporter) PMID:12411744; 1 more
- mab-21 (Protein male abnormal 21): (Nematoda Life Stage, in situ reporter) PMID:11500979
- mapk-15 (Mitogen-activated protein kinase 15): (Nematoda Life Stage, in situ reporter) PMID:28745435
- mcm-3 (DNA replication licensing factor MCM3): (Nematoda Life Stage, in situ reporter) PMID:35334227
- nlp-8 (SFDRMGGTEFGLM): (Nematoda Life Stage, in situ reporter) PMID:11717458
- nphp-1 (Nephrocystin-1-like protein): (Nematoda Life Stage, in situ reporter) PMID:15817158
- nphp-2 (ANK_REP_REGION domain-containing protein): (Nematoda Life Stage, in situ reporter) PMID:22393243
- nphp-4 (uncharacterized protein): (Nematoda Life Stage, in situ reporter) PMID:15817158
- osm-6 (Intraflagellar transport protein 52 C-terminal domain-containing protein): (Nematoda Life Stage, in situ reporter) PMID:19154732
- osm-9 (Ion transport domain-containing protein): (Nematoda Life Stage, in situ reporter) PMID:18037411
- pkd-2 (Polycystin-2): (Nematoda Life Stage, in situ reporter) PMID:15753033; (Nematoda Life Stage, in situ reporter) PMID:15563610; 8 more
- pros-1 (Homeobox protein prospero homolog 1): (Nematoda Life Stage, in situ reporter) PMID:12954713
- rig-6 (Contactin rig-6): (Nematoda Life Stage, in situ reporter) PMID:23123963
- sid-2 (Systemic RNA interference defective protein 2): (Nematoda Life Stage, expression assay) PMID:35334227
- stam-1 (Signal transducing adapter molecule 1): (Nematoda Life Stage, in situ reporter) PMID:17581863
- tba-6 (Tubulin alpha chain): (Nematoda Life Stage, in situ reporter) PMID:20421600
- ttll-11 (Tubulin polyglutamylase ttll-11): (Nematoda Life Stage, in situ reporter) PMID:29129530
- unc-17 (Vesicular acetylcholine transporter unc-17): (Nematoda Life Stage, in situ reporter) PMID:26705699
- unc-7 (Innexin;Innexin unc-7): (Nematoda Life Stage, in situ reporter) PMID:26156999
